Organism: Mus musculus
Source: Alliance of Genome Resources disease annotations
Evidence codes: IEA electronic annotation

Associated genes (1):
- C7: implicated via orthology, IEA based on C7 (Hsa)

Disease: complement component 7 deficiency
A complement deficiency that is characterized by recurrent bacterial infections, has material basis in mutation in the C7 gene.
Identifier: DOID:0060300
Synonyms: C7D; C7 deficiency; C7-RELATED CONDITION; C7-RELATED DISORDERS
Parent terms: is a complement deficiency
